Organism: Danio rerio
Source: Gene Ontology annotations
Aspect: cellular component
Evidence codes: IBA biological aspect of ancestor

Genes annotated directly (1):
- nek10: part of, IBA

Further genes annotated to more specific terms (63):
acvr1ba, acvr1bb, acvr1c, acvr2bb, akap14, atg101, atg13, ccna1, ccnd1, ccne1, ccnf, ccnh, ccni2, ccnjl, ccnk, ccnp, ccnt1, ccnt2a, cdk12, cdk13, cdk14, cdk15, cdk16, cdk17, cdk18,
cdk19, cdk5r1b, cdk6, cdk8, cdk9, cdkn1a, chuk, cks2, csnk2a2b, csnk2b, dbf4b, ercc3, gtf2h3, gtf2h5, igf1rb, ikbkb, ikbkg, las1l, phka2, phkg1b, prkaa1, prkaa2, prkacaa, prkag2a, prkag2b,
prkag3b, prkar1aa, prkar1b, prkar2aa, prkar2b, prkx, rb1cc1, si:ch211-250g4.3, si:dkeyp-92c9.2, smcr8b, strada, tgfbr2l, zgc:86598

GO term: protein kinase complex
A protein complex which is capable of protein kinase activity.
Identifier: GO:1902911
Parent terms: is a transferase complex, transferring phosphorus-containing groups
Child terms with annotated genes: insulin receptor complex (1); nucleotide-activated protein kinase complex (6); Las1 complex (1); serine/threonine protein kinase complex (55)
